Signature: BoneMarrow_Abraham05_26genes
Species: Homo sapiens
Database: GeneSigDB
Description: Table 4. Genes with significantly higher average gene expression in AL plasma cells compared to MM Twenty-six genes  identified for further analysis from 5 networks using the Ingenuity Analysis software  had higher average expression in patients with AL. The table shows a partial list of dynamic interactions between these 26 focus genes and other genes that critically influence their function. The value of the test statistic is shown as a comparison of AL and MM plasma cells. * Genes in these rows may be particularly relevant to the pathogenesis of AL  including RB  CCND1  NF?B1A  and CXCL12
Tissue: Bone Marrow
Study organism: Human
Platform: affy_U133A
Source paper: PMID 15388584, Table41

Genes (22):
IGFBP3 FGFR1 BCL6 HMOX1 DCN CDKN1B CCND1 CD36 A2M APOE BTRC MAPK12 SERPINA1 CDC25B IGFBP5 JUN CD44 RARA RUNX2 CXCL12 APP TNFRSF1A
